eNoSc complex (GO:0061773)
Homo sapiens, miEAA, GO Annotations indirect mature

microRNAs (92):
- hsa-miR-181b-5p
- hsa-miR-199a-5p
- hsa-miR-216a-5p
- hsa-miR-4666b
- hsa-miR-221-3p
- hsa-miR-4474-5p
- hsa-miR-217-5p
- hsa-miR-543
- hsa-miR-3928-3p
- hsa-miR-3190-5p
- hsa-miR-4436b-3p
- hsa-miR-192-5p
- hsa-miR-3926
- hsa-miR-6735-5p
- hsa-miR-92a-3p
- hsa-miR-204-5p
- hsa-miR-3978
- hsa-miR-4999-3p
- hsa-miR-548at-5p
- hsa-miR-4723-5p
- hsa-miR-196b-3p
- hsa-miR-3973
- hsa-miR-6771-3p
- hsa-miR-194-3p
- hsa-miR-6858-5p
- hsa-miR-578
- hsa-miR-4632-5p
- hsa-miR-155-5p
- hsa-miR-4447
- hsa-miR-5010-5p
- hsa-miR-1224-5p
- hsa-miR-449a
- hsa-miR-125b-5p
- hsa-miR-181a-5p
- hsa-miR-3915
- hsa-miR-132-3p
- hsa-miR-22-3p
- hsa-miR-6799-5p
- hsa-miR-4525
- hsa-miR-1246
- hsa-miR-373-3p
- hsa-let-7b-5p
- hsa-miR-100-3p
- hsa-miR-181c-5p
- hsa-miR-138-5p
- hsa-miR-124-3p
- hsa-miR-6507-3p
- hsa-miR-323b-3p
- hsa-miR-5583-3p
- hsa-miR-1275
- hsa-miR-7111-5p
- hsa-miR-449b-5p
- hsa-miR-3616-3p
- hsa-miR-34a-5p
- hsa-miR-520g-3p
- hsa-miR-4764-5p
- hsa-miR-4786-5p
- hsa-miR-6825-5p
- hsa-miR-520c-3p
- hsa-let-7c-5p
- hsa-miR-6851-5p
- hsa-miR-128-3p
- hsa-miR-8076
- hsa-miR-98-5p
- hsa-miR-4689
- hsa-miR-615-3p
- hsa-miR-4665-5p
- hsa-miR-155-3p
- hsa-miR-625-5p
- hsa-miR-4519
- hsa-miR-126-3p
- hsa-miR-215-5p
- hsa-miR-4779
- hsa-miR-29c-3p
- hsa-miR-520h
- hsa-miR-6879-5p
- hsa-miR-34a-3p
- hsa-miR-1296-3p
- hsa-miR-9-5p
- hsa-miR-7843-5p
- hsa-miR-548s
- hsa-miR-133b
- hsa-miR-6870-5p
- hsa-miR-142-5p
- hsa-miR-3689d
- hsa-miR-199b-5p
- hsa-miR-4472
- hsa-miR-200c-3p
- hsa-miR-23b-3p
- hsa-miR-331-3p
- hsa-miR-6849-3p
- hsa-miR-5698
